Organism: Mus musculus
Source: TFLink, small-scale evidence

Targets (8):
- Erg (ETS transcription factor): chromatin immunoprecipitation assay, inferred by curator [GTRD, TRRUST]; PMID 22072553, 29087512, 27924024
- Flt3 (FMS-like tyrosine kinase 3): inferred by curator [TRRUST]; PMID 23772038, 29087512, 16648484
- Kcnh2 (potassium voltage-gated channel, subfamily H (eag-related), member 2): inferred by curator [TRRUST]; PMID 22072553, 29087512
- Lmo2 (LIM domain only 2): chromatin immunoprecipitation assay, inferred by curator [GTRD, TRRUST]; PMID 22072553, 29087512, 27924024
- Myb (Myb proto-oncogene, transcription factor): inferred by curator [TRRUST]; PMID 22072553, 29087512
- Sgpp1 (sphingosine-1-phosphate phosphatase 1): chromatin immunoprecipitation assay, inferred by curator [GTRD, TRRUST]; PMID 11042172, 29087512, 27924024
- Sox4 (SRY (sex determining region Y)-box 4): chromatin immunoprecipitation assay, inferred by curator [GTRD, TRRUST]; PMID 22072553, 29087512, 27924024
- Spp1 (secreted phosphoprotein 1): chromatin immunoprecipitation assay, inferred by curator [GTRD, TRRUST]; PMID 11042172, 29087512, 27924024

Transcription factor: Hoxa9 (homeobox A9)
